Organism: Homo sapiens
Source: CellMarker 2.0
Tissue: White matter
Condition: normal

Marker genes (2):
- AIF1 (allograft inflammatory factor 1): experiment (PMID 30747918)
- CD74 (CD74 molecule): experiment (PMID 30747918)

Cell type: Microglial cell, White matter
Cell Ontology: CL:0000129
Papers: Altered human oligodendrocyte heterogeneity in multiple sclerosis. Nature 2019 (PMID 30747918)
